# positive regulation of MHC class II biosynthetic process

Organism: Canis lupus familiaris
Source: Gene Ontology annotations
Aspect: biological process
Evidence codes: IBA biological aspect of ancestor; IEA electronic annotation; ISS sequence or structural similarity

Any process that activates or increases the frequency, rate or extent of the chemical reactions and pathways resulting in the formation of MHC class II.

Genes annotated directly (2):
- CIITA (class II major histocompatibility complex transactivator): involved in, IBA; IEA
- IL4 (interleukin 4): involved in, ISS

Genes annotated directly: involved in, IEA (4):
RFX5, XBP1, JAK2, NLRC5

Identifier: GO:0045348
Synonyms: positive regulation of major histocompatibility complex class II biosynthesis; positive regulation of major histocompatibility complex class II biosynthetic process; positive regulation of MHC class II anabolism; positive regulation of MHC class II biosynthesis; positive regulation of MHC class II formation; positive regulation of MHC class II synthesis
Parent terms: is a positive regulation of macromolecule biosynthetic process; is a regulation of MHC class II biosynthetic process
Regulates: positively regulates MHC class II biosynthetic process
